Organism: Homo sapiens
Source: Alliance of Genome Resources disease annotations
Evidence codes: IAGP association of genotype and phenotype

Associated genes (1):
- TREM2 (triggering receptor expressed on myeloid cells 2): implicated, IAGP

Disease: Alzheimer's disease 17
An Alzheimer's disease that is characterized by an associated with mutations in the gene TREM2.
Identifier: DOID:0110049
Synonyms: AD17; Alzheimer disease 17; Alzheimer disease 17, late onset
Parent terms: is a monogenic disease; is a Alzheimer's disease
